Organism: Homo sapiens
Source: miEAA, MNDR precursor

microRNAs (417):
hsa-let-7b hsa-let-7c hsa-let-7d hsa-let-7e hsa-let-7g hsa-let-7i hsa-mir-100 hsa-mir-106a hsa-mir-106b hsa-mir-107 hsa-mir-10a hsa-mir-10b hsa-mir-1179 hsa-mir-1180 hsa-mir-1181 hsa-mir-1183 hsa-mir-1202 hsa-mir-1207 hsa-mir-122 hsa-mir-1224 hsa-mir-1227 hsa-mir-1228 hsa-mir-1229 hsa-mir-1231 hsa-mir-1234
hsa-mir-1236 hsa-mir-1245a hsa-mir-1245b hsa-mir-1246 hsa-mir-1247 hsa-mir-1249 hsa-mir-1256 hsa-mir-1258 hsa-mir-125a hsa-mir-126 hsa-mir-1260a hsa-mir-1266 hsa-mir-127 hsa-mir-1271 hsa-mir-1273c hsa-mir-1275 hsa-mir-1286 hsa-mir-1287 hsa-mir-1290 hsa-mir-1293 hsa-mir-1296 hsa-mir-1297 hsa-mir-1299 hsa-mir-1301 hsa-mir-1303
hsa-mir-1305 hsa-mir-130a hsa-mir-130b hsa-mir-132 hsa-mir-1322 hsa-mir-1323 hsa-mir-134 hsa-mir-135b hsa-mir-136 hsa-mir-137 hsa-mir-139 hsa-mir-140 hsa-mir-141 hsa-mir-142 hsa-mir-143 hsa-mir-144 hsa-mir-145 hsa-mir-1469 hsa-mir-146a hsa-mir-146b hsa-mir-1471 hsa-mir-147a hsa-mir-147b hsa-mir-148a hsa-mir-148b
hsa-mir-149 hsa-mir-150 hsa-mir-151a hsa-mir-151b hsa-mir-152 hsa-mir-154 hsa-mir-155 hsa-mir-15a hsa-mir-15b hsa-mir-17 hsa-mir-181c hsa-mir-181d hsa-mir-182 hsa-mir-1827 hsa-mir-183 hsa-mir-184 hsa-mir-185 hsa-mir-186 hsa-mir-187 hsa-mir-188 hsa-mir-18a hsa-mir-18b hsa-mir-1909 hsa-mir-190a hsa-mir-190b
hsa-mir-191 hsa-mir-1915 hsa-mir-192 hsa-mir-193a hsa-mir-193b hsa-mir-195 hsa-mir-196b hsa-mir-197 hsa-mir-198 hsa-mir-199b hsa-mir-19a hsa-mir-200a hsa-mir-200b hsa-mir-200c hsa-mir-202 hsa-mir-204 hsa-mir-205 hsa-mir-206 hsa-mir-208a hsa-mir-208b hsa-mir-20a hsa-mir-20b hsa-mir-21 hsa-mir-210 hsa-mir-211
hsa-mir-2110 hsa-mir-212 hsa-mir-214 hsa-mir-215 hsa-mir-216a hsa-mir-216b hsa-mir-217 hsa-mir-22 hsa-mir-221 hsa-mir-222 hsa-mir-223 hsa-mir-224 hsa-mir-2355 hsa-mir-23a hsa-mir-23b hsa-mir-25 hsa-mir-26b hsa-mir-27a hsa-mir-27b hsa-mir-28 hsa-mir-2861 hsa-mir-296 hsa-mir-297 hsa-mir-298 hsa-mir-299
hsa-mir-29a hsa-mir-29b-1 hsa-mir-29b-2 hsa-mir-29c hsa-mir-300 hsa-mir-301a hsa-mir-301b hsa-mir-302a hsa-mir-302b hsa-mir-302c hsa-mir-302d hsa-mir-302e hsa-mir-302f hsa-mir-30a hsa-mir-30b hsa-mir-30c-2 hsa-mir-30d hsa-mir-30e hsa-mir-31 hsa-mir-3148 hsa-mir-3151 hsa-mir-3163 hsa-mir-3186 hsa-mir-3196 hsa-mir-32
hsa-mir-320a hsa-mir-320e hsa-mir-323a hsa-mir-323b hsa-mir-324 hsa-mir-325 hsa-mir-326 hsa-mir-328 hsa-mir-330 hsa-mir-331 hsa-mir-335 hsa-mir-337 hsa-mir-338 hsa-mir-339 hsa-mir-33a hsa-mir-33b hsa-mir-340 hsa-mir-342 hsa-mir-345 hsa-mir-346 hsa-mir-34a hsa-mir-34b hsa-mir-34c hsa-mir-361 hsa-mir-362
hsa-mir-363 hsa-mir-365a hsa-mir-365b hsa-mir-367 hsa-mir-369 hsa-mir-370 hsa-mir-371a hsa-mir-372 hsa-mir-373 hsa-mir-374a hsa-mir-374b hsa-mir-375 hsa-mir-376b hsa-mir-376c hsa-mir-377 hsa-mir-378a hsa-mir-378b hsa-mir-378c hsa-mir-378e hsa-mir-378f hsa-mir-378g hsa-mir-378h hsa-mir-378i hsa-mir-379 hsa-mir-381
hsa-mir-382 hsa-mir-383 hsa-mir-384 hsa-mir-3940 hsa-mir-409 hsa-mir-410 hsa-mir-411 hsa-mir-421 hsa-mir-422a hsa-mir-423 hsa-mir-424 hsa-mir-425 hsa-mir-4257 hsa-mir-429 hsa-mir-4306 hsa-mir-431 hsa-mir-432 hsa-mir-433 hsa-mir-448 hsa-mir-449a hsa-mir-449b hsa-mir-449c hsa-mir-450b hsa-mir-451a hsa-mir-451b
hsa-mir-452 hsa-mir-454 hsa-mir-455 hsa-mir-483 hsa-mir-484 hsa-mir-485 hsa-mir-487a hsa-mir-487b hsa-mir-488 hsa-mir-489 hsa-mir-490 hsa-mir-491 hsa-mir-492 hsa-mir-493 hsa-mir-494 hsa-mir-495 hsa-mir-497 hsa-mir-498 hsa-mir-499a hsa-mir-499b hsa-mir-500a hsa-mir-500b hsa-mir-501 hsa-mir-502 hsa-mir-503
hsa-mir-504 hsa-mir-505 hsa-mir-506 hsa-mir-507 hsa-mir-508 hsa-mir-510 hsa-mir-511 hsa-mir-513b hsa-mir-513c hsa-mir-517a hsa-mir-517c hsa-mir-518b hsa-mir-518c hsa-mir-518e hsa-mir-518f hsa-mir-519b hsa-mir-519c hsa-mir-519d hsa-mir-519e hsa-mir-520a hsa-mir-520b hsa-mir-520c hsa-mir-520d hsa-mir-520e hsa-mir-520f
hsa-mir-520g hsa-mir-520h hsa-mir-522 hsa-mir-523 hsa-mir-524 hsa-mir-525 hsa-mir-526b hsa-mir-527 hsa-mir-532 hsa-mir-539 hsa-mir-542 hsa-mir-544a hsa-mir-544b hsa-mir-545 hsa-mir-548b hsa-mir-548c hsa-mir-551a hsa-mir-552 hsa-mir-557 hsa-mir-561 hsa-mir-564 hsa-mir-567 hsa-mir-569 hsa-mir-570 hsa-mir-571
hsa-mir-572 hsa-mir-574 hsa-mir-575 hsa-mir-577 hsa-mir-582 hsa-mir-583 hsa-mir-584 hsa-mir-589 hsa-mir-590 hsa-mir-591 hsa-mir-592 hsa-mir-593 hsa-mir-595 hsa-mir-596 hsa-mir-598 hsa-mir-599 hsa-mir-600 hsa-mir-601 hsa-mir-602 hsa-mir-603 hsa-mir-605 hsa-mir-608 hsa-mir-610 hsa-mir-611 hsa-mir-612
hsa-mir-614 hsa-mir-615 hsa-mir-616 hsa-mir-617 hsa-mir-619 hsa-mir-621 hsa-mir-622 hsa-mir-624 hsa-mir-625 hsa-mir-627 hsa-mir-628 hsa-mir-629 hsa-mir-630 hsa-mir-632 hsa-mir-633 hsa-mir-635 hsa-mir-636 hsa-mir-637 hsa-mir-638 hsa-mir-640 hsa-mir-641 hsa-mir-642a hsa-mir-642b hsa-mir-646 hsa-mir-647
hsa-mir-648 hsa-mir-650 hsa-mir-652 hsa-mir-654 hsa-mir-655 hsa-mir-657 hsa-mir-658 hsa-mir-659 hsa-mir-660 hsa-mir-661 hsa-mir-662 hsa-mir-663a hsa-mir-663b hsa-mir-668 hsa-mir-671 hsa-mir-675 hsa-mir-708 hsa-mir-711 hsa-mir-718 hsa-mir-744 hsa-mir-758 hsa-mir-760 hsa-mir-765 hsa-mir-766 hsa-mir-767
hsa-mir-769 hsa-mir-873 hsa-mir-874 hsa-mir-885 hsa-mir-922 hsa-mir-92b hsa-mir-93 hsa-mir-933 hsa-mir-935 hsa-mir-938 hsa-mir-942 hsa-mir-944 hsa-mir-95 hsa-mir-96 hsa-mir-98 hsa-mir-99a hsa-mir-99b

microRNA set: Leukemia myeloid chronic-phase
